Gene set: PMC7221502-bgz154 Suppl Supplementary Data 2.xls-circbase-up-GeneSymbol
Species: Homo sapiens
Database: Enrichr library Rummagene signatures
Study: PMC7221502
Set type: gene sets mined from supplementary tables of open-access papers
Resource: https://rummagene.com/

Labelled up (109):
- ADPGK (ADP dependent glucokinase)
- RAN (RAN, member RAS oncogene family)
- UCP2 (uncoupling protein 2)
- PARP4 (poly(ADP-ribose) polymerase family member 4)
- ELF2 (E74 like ETS transcription factor 2)
- LAPTM4A (lysosomal protein transmembrane 4 alpha)
- DOCK1 (dedicator of cytokinesis 1)
- ZNF841 (zinc finger protein 841)
- RBM26 (RNA binding motif protein 26)
- BICD2 (BICD cargo adaptor 2)
- EVA1C (eva-1 homolog C)
- GTF3C1 (general transcription factor IIIC subunit 1)
- EPB41 (erythrocyte membrane protein band 4.1)
- ATP5MC1 (ATP synthase membrane subunit c locus 1)
- JUP (junction plakoglobin)
- RPS14 (ribosomal protein S14)
- ZNF836 (zinc finger protein 836)
- BRWD1 (bromodomain and WD repeat domain containing 1)
- EDC3 (enhancer of mRNA decapping 3)
- PRPSAP2 (phosphoribosyl pyrophosphate synthetase associated protein 2)
- RBCK1 (RANBP2-type and C3HC4-type zinc finger containing 1)
- ARHGEF19 (Rho guanine nucleotide exchange factor 19)
- PPARGC1B (PPARG coactivator 1 beta)
- FLOT2 (flotillin 2)
- STIM1 (stromal interaction molecule 1)
- CUL4A (cullin 4A)
- ACACA (acetyl-CoA carboxylase alpha)
- IFNLR1 (interferon lambda receptor 1)
- LRBA (LPS responsive beige-like anchor protein)
- VAT1L (vesicle amine transport 1 like)
- DNAJC11 (DnaJ heat shock protein family (Hsp40) member C11)
- PHGDH (phosphoglycerate dehydrogenase)
- REV1 (REV1 DNA directed polymerase)
- ATP13A1 (ATPase 13A1)
- GRWD1 (glutamate rich WD repeat containing 1)
- FAM193B (family with sequence similarity 193 member B)
- POLQ (DNA polymerase theta)
- ZNF267 (zinc finger protein 267)
- SMG5 (SMG5 nonsense mediated mRNA decay factor)
- USP9Y (ubiquitin specific peptidase 9 Y-linked)
- KLHL25 (kelch like family member 25)
- C2CD2 (C2 calcium dependent domain containing 2)
- HNRNPH3 (heterogeneous nuclear ribonucleoprotein H3)
- GRM4 (glutamate metabotropic receptor 4)
- GRHPR (glyoxylate and hydroxypyruvate reductase)
- VIRMA (vir like m6A methyltransferase associated)
- NOX4 (NADPH oxidase 4)
- ADAMTS6 (ADAM metallopeptidase with thrombospondin type 1 motif 6)
- MLF2 (myeloid leukemia factor 2)
- RFX3 (regulatory factor X3)
- KANK2 (KN motif and ankyrin repeat domains 2)
- SATB2 (SATB homeobox 2)
- E2F2 (E2F transcription factor 2)
- RDH11 (retinol dehydrogenase 11)
- TTLL5 (tubulin tyrosine ligase like 5)
- TSLIG3A (tRNA splicing ligase complex subunit 3A)
- AHNAK2 (AHNAK nucleoprotein 2)
- ATP6V1C1 (ATPase H+ transporting V1 subunit C1)
- WDFY1 (WD repeat and FYVE domain containing 1)
- UBR5 (ubiquitin protein ligase E3 component n-recognin 5)
- TATDN3 (TatD DNase domain containing 3)
- KEAP1 (kelch like ECH associated protein 1)
- PPWD1 (peptidylprolyl isomerase domain and WD repeat containing 1)
- PRKDC (protein kinase, DNA-activated, catalytic subunit)
- MINK1 (misshapen like kinase 1)
- BRWD3 (bromodomain and WD repeat domain containing 3)
- COG5 (component of oligomeric golgi complex 5)
- VPS18 (VPS18 core subunit of CORVET and HOPS complexes)
- ZNF638 (zinc finger protein 638)
- UBQLN1 (ubiquilin 1)
- PTGES3 (prostaglandin E synthase 3)
- TMEM165 (transmembrane protein 165)
- ITFG2 (integrin alpha FG-GAP repeat containing 2)
- MAPKBP1 (mitogen-activated protein kinase binding protein 1)
- CDCA5 (cell division cycle associated 5)
- SMAD7 (SMAD family member 7)
- AURKB (aurora kinase B)
- ACP6 (acid phosphatase 6, lysophosphatidic)
- CSNK1G1 (casein kinase 1 gamma 1)
- BAZ1B (bromodomain adjacent to zinc finger domain 1B)
- ARPIN (actin related protein 2/3 complex inhibitor)
- RERE (arginine-glutamic acid dipeptide repeats)
- FBLIM1 (filamin binding LIM protein 1)
- AKNAD1 (AKNA domain containing 1)
- SMURF2 (SMAD specific E3 ubiquitin protein ligase 2)
- MTO1 (mitochondrial tRNA translation optimization 1)
- MLH3 (mutL homolog 3)
- ICAM1 (intercellular adhesion molecule 1)
- ARID4A (AT-rich interaction domain 4A)
- KATNAL1 (katanin catalytic subunit A1 like 1)
- CAPN2 (calpain 2)
- EPS15L1 (epidermal growth factor receptor pathway substrate 15 like 1)
- SHC3 (SHC adaptor protein 3)
- AHI1 (Abelson helper integration site 1)
- MET (MET proto-oncogene, receptor tyrosine kinase)
- UGGT2 (UDP-glucose glycoprotein glucosyltransferase 2)
- KLHL20 (kelch like family member 20)
- FABP6 (fatty acid binding protein 6)
- SCN8A (sodium voltage-gated channel alpha subunit 8)
- SNX9 (sorting nexin 9)
- PDE4D (phosphodiesterase 4D)
- TMTC2 (transmembrane O-mannosyltransferase targeting cadherins 2)
- PREX1 (phosphatidylinositol-3,4,5-trisphosphate dependent Rac exchange factor 1)
- UBAP2 (ubiquitin associated protein 2)
- DDX55 (DEAD-box helicase 55)
- THEMIS2 (thymocyte selection associated family member 2)
- DCTN4 (dynactin subunit 4)
- SMARCC2 (SWI/SNF related BAF chromatin remodeling complex subunit C2)
- UBA7 (ubiquitin like modifier activating enzyme 7)
